microRNA set: CAGUAAC
Species: Rattus norvegicus
Database: miEAA, miRBase Seed family mature

microRNAs (1):
rno-miR-802-5p
